# inositol-1,3,4,5,6-pentakisphosphate kinase activity

Organism: Drosophila melanogaster
Source: Gene Ontology annotations
Aspect: molecular function
Evidence codes: ISS sequence or structural similarity

Catalysis of the reaction: ATP + 1D-myo-inositol 1,3,4,5,6-pentakisphosphate = ADP + diphospho-1D-myo-inositol tetrakisphosphate. The isomeric configuration of diphospho-1D-myo-inositol tetrakisphosphate is unknown.

Genes annotated directly (1):
- l(1)G0196 (lethal (1) G0196): enables, ISS

Identifier: GO:0000827
Parent terms: is a phosphotransferase activity, phosphate group as acceptor; is a inositol phosphate kinase activity
